Compound: somatostatin
Organism: Homo sapiens
Source: DrugCentral

Targets (5):
- SSTR3 (somatostatin receptor 3): agonist; mechanism of action; pKi 10; gpcr
- SSTR5 (somatostatin receptor 5): agonist; mechanism of action; pKi 9.85; gpcr
- SSTR2 (somatostatin receptor 2): agonist; mechanism of action; pKi 10.46; gpcr
- SSTR1 (somatostatin receptor 1): agonist; mechanism of action; pKi 9.54; gpcr
- SSTR4 (somatostatin receptor 4): agonist; mechanism of action; pKi 9.23; gpcr
